GO term: mitochondrial tRNA pseudouridine(27/28) synthase activity
Species: Rattus norvegicus
Database: Gene Ontology annotations
Description: Catalysis of the reaction: uridine(27/28) in mitochondrial tRNA = pseudouridine(27/28) in mitochondrial tRNA.
Identifier: GO:0160153
Parent terms: is a tRNA pseudouridine synthase activity
Aspect: molecular function
Evidence codes: ISO sequence orthology

Genes annotated directly (1):
- Pus1 (pseudouridine synthase 1): enables, ISO
